GAD Gene-Disease Associations
Organism: Homo sapiens
Source: Harmonizome
Gene-disease associations curated from genetic association studies

celiac disease; colitis, microscopic;: HLA-DRB1, TNF
  disease cluster belonging to disease group immune (Genetic Association Database)
coronary artery disease; nitric oxide: NOS3
  disease cluster belonging to disease group cardiovascular (Genetic Association Database)
familial hypercholesterolemia: LDLR
  A familial hyperlipidemia characterized by very high levels of low-density lipoprotein (LDL) and early cardiovascular disease. (Human Disease Ontology, DOID_13810)
leukemia; recurrence: HLA-DPB1
  disease cluster belonging to disease group cancer (Genetic Association Database)
addison disease; autoimmune diseases; graves disease: CD274
  disease cluster belonging to disease group immune (Genetic Association Database)
amyotrophic lateral sclerosis; chromosome disorders;: TARDBP
  disease cluster belonging to disease group neurological (Genetic Association Database)
dyspepsia; helicobacter infections: COMT, CYP2C19
  disease cluster belonging to disease group infection (Genetic Association Database)
carcinoma; ovarian neoplasms: CDH1, ESR2
  disease cluster belonging to disease group cancer (Genetic Association Database)
aggression, impulsivity, and central nervous system serotonergic responsivity: MAOA
  disease cluster belonging to disease group psych (Genetic Association Database)
glucose tolerance; fatty acid: PARD6A
  disease cluster belonging to disease group metabolic (Genetic Association Database)
cerebral infarction; thrombosis: F2
  disease cluster belonging to disease group cardiovascular (Genetic Association Database)
endometrial adenocarcinoma: RB1
  An endometrial carcinoma that derives_from epithelial cells of glandular origin. (Human Disease Ontology, DOID_2870)
fetal hemoglobin: BCL11A, HMOX1
  disease cluster belonging to disease group unknown (Genetic Association Database)
astrocytoma; brain neoplasms; glioblastoma: GSTP1
  disease cluster belonging to disease group cancer (Genetic Association Database)
poor metabolizer of cyp2d6: CYP2D6
  disease cluster belonging to disease group metabolic (Genetic Association Database)
carcinoma, hepatocellular; hepatitis b, chronic; liver carcinoma; liver cirrhosis; liver neoplasms: TNF
  disease cluster belonging to disease group cancer (Genetic Association Database)
aortic aneurysm, abdominal; disease susceptibility; hypertension; myocardial infarction: DAB2IP
  disease cluster belonging to disease group cardiovascular (Genetic Association Database)
adult male height: CYP19A1
  disease cluster belonging to disease group other (Genetic Association Database)
hemolytic-uremic syndrome; purpura, thrombotic thrombocytopenic: F2, F5, MTHFR
  disease cluster belonging to disease group hematological (Genetic Association Database)
cardiac function: ADCY5, AMPD1
  disease cluster belonging to disease group cardiovascular (Genetic Association Database)
long qt syndrome; torsades de pointes: KCNH2, LOXL2, STK11
  disease cluster belonging to disease group cardiovascular (Genetic Association Database)
body weight; hypertension; obesity; syndrome: ADRB3
  disease cluster belonging to disease group metabolic (Genetic Association Database)
asthma; recurrence; respiratory sounds; respiratory syncytial virus infections: CCR5
  disease cluster belonging to disease group infection (Genetic Association Database)
anoxia; sudden infant death: HTR2A
  disease cluster belonging to disease group unknown (Genetic Association Database)
coronary disease; diabetes mellitus, type 2; diabetic angiopathies: UCP2
  disease cluster belonging to disease group cardiovascular (Genetic Association Database)
carcinoma, squamous cell; head and neck neoplasms; neoplasms, multiple primary; respiratory tract neoplasms; squamous cell carcinoma: GSTM1, GSTT1
  disease cluster belonging to disease group cancer (Genetic Association Database)
beta-cell function; insulin sensitivity: PPARG
  disease cluster belonging to disease group metabolic (Genetic Association Database)
glomerulonephritis, iga; kidney failure, chronic: IL6, SERPINB7, TGFB1, TNF
  disease cluster belonging to disease group immune (Genetic Association Database)
diabetes mellitus type ii; diabetes mellitus, type 2; diabetes, gestational; gestational diabetes mellitus ; iron overload: HFE
  disease cluster belonging to disease group metabolic (Genetic Association Database)
fetal nutrition disorders; hypercholesterolemia: APOE
  disease cluster belonging to disease group unknown (Genetic Association Database)
